Guide to Pharmacology Chemical Ligands of Receptors
Organism: Homo sapiens
Source: Harmonizome
Chemical ligand-receptor interactions curated by experts

MPL (eltrombopag)
HMGCR (4-[3-(dodeca-1 3-diyn-1-yl)oxiran-2-yl]butanoic acid)
TRPM3 (epipregnanolone sulphate)
HTR2A, HTR2B, HTR2C (org 37684)
DHFR, GART, TYMS (pemetrexed)
OPRD1, OPRK1, OPRM1 (fentanyl; The carboxamide resulting from the formal condensation of the aryl amino group of N-phenyl-1-(2-phenylethyl)piperidin-4-amine with propanoic acid. (Chemical Entities of Biological Interest Ontology, CHEBI_119915))
ADORA1, ADORA2A, ADORA2B, ADORA3 (SCH442416)
CA1, CA12, CA4 (diclofenamide; A sulfonamide that is benzene-1,3-disulfonamide in which the hydrogens at positions 4 and 5 are substituted by chlorine. An oral carbonic anhydrase inhibitor, it partially suppresses the secretion (inflow) of aqueous humor in the eye and so reduces intraocular pressure. It is used for the treatment of glaucoma. (Chemical Entities of Biological Interest Ontology, CHEBI_101085))
ACE, ACE2 (captopril; A L-proline derivative in which L-proline is substituted on nitrogen with a (2S)-2-methyl-3-sulfanylpropanoyl group. It is used as an anti-hypertensive ACE inhibitor drug. (Chemical Entities of Biological Interest Ontology, CHEBI_3380))
VDR (calcipotriol; A seco-cholestane that has formula C27H40O3. (Chemical Entities of Biological Interest Ontology, CHEBI_50749))
PROKR2 (PKR-A)
CA1, CA12, CA4, CA7 (topiramate; A hexose derivative that is 2,3:4,5-di-O-isopropylidene-beta-D-fructopyranose in which the hydroxy group has been converted to the corresponding sulfamate ester. It blocks voltage-dependent sodium channels and is used as an antiepileptic and for the prevention of migraine. (Chemical Entities of Biological Interest Ontology, CHEBI_63631))
GALR1, GALR2, GALR3 (galanin(2-11))
AR (enzalutamide)
FGFR2 (palifermin)
CCR5 (E913)
GALR1, GALR2 (Gal-B2)
ADRA1A, ADRA1B, ADRA1D (tamsulosin; A sulfonamide that has formula C20H28N2O5S. (Chemical Entities of Biological Interest Ontology, CHEBI_9398))
PPARA (NS-220)
GHRHR (MZ-4-71)
PROKR1 (triazine compound PC7)
TACR3 (GSK 256471)
KCNJ8 (GDP; A purine ribonucleoside 5'-diphosphate that has formula C10H15N5O11P2. (Chemical Entities of Biological Interest Ontology, CHEBI_17552))
GALR1, GALR2, GALR3 (galanin(10-29) (pig))
ESR1, ESR2 (bazedoxifene)
CYSLTR1, CYSLTR2 (zafirlukast; A carbamate ester that has formula C31H33N3O6S. (Chemical Entities of Biological Interest Ontology, CHEBI_10100))
HDAC6 (compound 16 (PMID:20947351))
OXTR (L-368 228)
GHRHR (MZ-4-181)
GGPS1 (BPH-628)
